muscle cell fate commitment
Gallus gallus, Gene Ontology annotations

The process in which the cellular identity of muscle cells is acquired and determined.

Identifier: GO:0042693
Parent terms: is a cell fate commitment; part of muscle cell differentiation
Child terms with annotated genes: muscle cell fate specification (2); cardiac muscle cell fate commitment (3)
Aspect: biological process
Evidence codes: IDA direct assay; IEA electronic annotation

Genes annotated directly (4):
- MYF5 (myogenic factor 5): involved in, IDA PMID:8035824; IEA
- MYF6 (myogenic factor 6): involved in, IDA PMID:8035824; IEA
- MYOD1 (myogenic differentiation 1): involved in, IDA PMID:8035824; IEA
- MYOG (myogenin): involved in, IDA PMID:8035824; IEA

Further genes annotated to more specific terms (5):
TBX18, ATVR1, MYL2, TBX5, P02610
